Organism: Homo sapiens
Source: miEAA, GO Annotations indirect mature

microRNAs (137):
- hsa-miR-186-3p
- hsa-miR-6516-5p
- hsa-miR-4713-5p
- hsa-let-7a-5p
- hsa-miR-5580-3p
- hsa-miR-6744-3p
- hsa-miR-6892-3p
- hsa-miR-2115-5p
- hsa-miR-520d-3p
- hsa-miR-376a-3p
- hsa-miR-508-5p
- hsa-miR-145-5p
- hsa-miR-2116-3p
- hsa-miR-6787-3p
- hsa-miR-5589-5p
- hsa-miR-455-3p
- hsa-miR-147a
- hsa-miR-520c-3p
- hsa-miR-3180-5p
- hsa-miR-6736-3p
- hsa-miR-5089-5p
- hsa-miR-3672
- hsa-miR-574-5p
- hsa-miR-520h
- hsa-miR-20a-5p
- hsa-miR-4252
- hsa-miR-660-3p
- hsa-miR-766-3p
- hsa-miR-8073
- hsa-miR-5010-3p
- hsa-miR-6720-5p
- hsa-miR-150-5p
- hsa-miR-215-5p
- hsa-miR-6778-3p
- hsa-miR-873-3p
- hsa-miR-3689d
- hsa-miR-6849-3p
- hsa-miR-106b-5p
- hsa-miR-520b-3p
- hsa-miR-4422
- hsa-miR-1304-3p
- hsa-miR-17-5p
- hsa-miR-488-5p
- hsa-miR-4731-5p
- hsa-miR-106a-5p
- hsa-miR-3650
- hsa-miR-759
- hsa-miR-6499-3p
- hsa-miR-6829-3p
- hsa-miR-3128
- hsa-miR-7113-5p
- hsa-miR-5586-3p
- hsa-miR-6506-5p
- hsa-miR-29b-3p
- hsa-miR-6845-3p
- hsa-miR-6818-5p
- hsa-miR-4786-3p
- hsa-miR-192-5p
- hsa-miR-494-3p
- hsa-miR-5739
- hsa-miR-5189-3p
- hsa-miR-6878-3p
- hsa-miR-501-5p
- hsa-miR-6814-5p
- hsa-miR-532-3p
- hsa-miR-4757-5p
- hsa-miR-5195-3p
- hsa-miR-6836-3p
- hsa-miR-335-5p
- hsa-miR-671-5p
- hsa-miR-512-3p
- hsa-miR-6867-5p
- hsa-miR-29c-3p
- hsa-miR-329-3p
- hsa-miR-196a-3p
- hsa-miR-6086
- hsa-miR-4685-5p
- hsa-miR-6813-3p
- hsa-miR-4793-3p
- hsa-miR-7703
- hsa-miR-6810-3p
- hsa-miR-6752-3p
- hsa-miR-520g-3p
- hsa-miR-744-5p
- hsa-miR-302c-3p
- hsa-miR-302e
- hsa-miR-6890-3p
- hsa-miR-4772-3p
- hsa-miR-500b-3p
- hsa-miR-619-5p
- hsa-miR-4257
- hsa-miR-4695-3p
- hsa-miR-5683
- hsa-miR-98-5p
- hsa-miR-223-5p
- hsa-miR-6837-5p
- hsa-miR-362-3p
- hsa-miR-4797-5p
- hsa-miR-660-5p
- hsa-miR-6504-3p
- hsa-miR-627-3p
- hsa-miR-4659a-3p
- hsa-miR-372-3p
- hsa-miR-520a-3p
- hsa-miR-373-3p
- hsa-miR-93-5p
- hsa-miR-5588-3p
- hsa-miR-6747-3p
- hsa-miR-5003-3p
- hsa-miR-6864-3p
- hsa-miR-8068
- hsa-miR-6807-5p
- hsa-miR-4705
- hsa-miR-221-5p
- hsa-miR-6791-3p
- hsa-miR-5091
- hsa-miR-212-5p
- hsa-miR-4659b-3p
- hsa-miR-520e-3p
- hsa-miR-302d-3p
- hsa-miR-5011-5p
- hsa-miR-576-3p
- hsa-miR-6512-3p
- hsa-miR-6875-3p
- hsa-miR-3679-3p
- hsa-miR-485-5p
- hsa-miR-6793-3p
- hsa-miR-29a-3p
- hsa-miR-302b-3p
- hsa-miR-20b-5p
- hsa-miR-519d-3p
- hsa-miR-6835-3p
- hsa-miR-302a-3p
- hsa-miR-526b-3p
- hsa-miR-377-5p
- hsa-miR-190a-3p
- hsa-miR-6801-3p

microRNA set: regulation of vascular permeability involved in acute inflammatory response (GO:0002528)
